Set: oligosaccharide
Organism: Homo sapiens
Source: Harmonizome dataset GeneRIF Biological Term Annotations
Set type: biological term
Association: gene-biological term associations from literature-supported statements describing functions of genes
Measurement: association by literature curation
A compound in which monosaccharide units are joined by glycosidic linkages. The term is commonly used to refer to a defined structure as opposed to a polymer of unspecified length or a homologous mixture. When the linkages are of other types the compounds are regarded as oligosaccharide analogues. (Chemical Entities of Biological Interest Ontology, CHEBI_50699)

Genes (33):
- MGAT5 (alpha-1,6-mannosylglycoprotein 6-beta-N-acetylglucosaminyltransferase)
- PLG (plasminogen)
- MOGS (mannosyl-oligosaccharide glucosidase)
- SPACA3 (sperm acrosome associated 3)
- CHI3L1 (chitinase 3 like 1)
- MGAT4A (alpha-1,3-mannosyl-glycoprotein 4-beta-N-acetylglucosaminyltransferase A)
- HPSE (heparanase)
- CLEC4M (C-type lectin domain family 4 member M)
- PRKCA (protein kinase C alpha)
- ITGB1 (integrin subunit beta 1)
- FGF2 (fibroblast growth factor 2)
- LGALS3 (galectin 3)
- CSGALNACT1 (chondroitin sulfate N-acetylgalactosaminyltransferase 1)
- B4GALNT4 (beta-1,4-N-acetyl-galactosaminyltransferase 4)
- DMBT1 (deleted in malignant brain tumors 1)
- FGF1 (fibroblast growth factor 1)
- GH1 (growth hormone 1)
- MGAT5B (alpha-1,6-mannosylglycoprotein 6-beta-N-acetylglucosaminyltransferase B)
- IL6 (interleukin 6)
- CD209 (CD209 molecule)
- TPP1 (tripeptidyl peptidase 1)
- HEXB (hexosaminidase subunit beta)
- IGES (immunoglobulin E concentration, serum)
- SLC4A1 (solute carrier family 4 member 1 (Diego blood group))
- FGFR2 (fibroblast growth factor receptor 2)
- ITGA5 (integrin subunit alpha 5)
- MMP13 (matrix metallopeptidase 13)
- TFF2 (trefoil factor 2)
- F8 (coagulation factor VIII)
- B4GALT1 (beta-1,4-galactosyltransferase 1)
- FGFR1 (fibroblast growth factor receptor 1)
- MAPK14 (mitogen-activated protein kinase 14)
- F3 (coagulation factor III, tissue factor)
